PBX1 (PBX homeobox 1)
Homo sapiens, ChEA3 tissue library, ovary

Content: genes co-expressed with the factor in samples of this tissue

Co-expressed genes (300):
BAZ2B CPLANE1 ZNF37A RPL21P32 FZD4 ETV3L RNF144A AC139103.1 KIAA1143 FARSBP1 ETF1P1 SETP11 RP11-310H4.6 MTND1P34 ZFP30 RP11-107K17.2 RP3-415N12.1 RP11-317B7.2 IL6STP1 MTCO3P17 HIGD1C AC138517.6 AC023128.2 RPL5P18 AC124914.3
RP11-332O19.2 THAP12P2 AL121657.4 MTA3 HNRNPA1P11 HNRNPA1P73 RP11-204E4.4 ZNF507 OR7E117P OR4A14P ZNF736P8Y SETP22 RP11-481A20.10 TERF1P1 RP11-42O15.2 CCDC30 RP13-93L13.1 FAM133CP COX6CP8 CTA-415G2.2 RP11-5A11.2 AC005776.1 RP11-2G17.1 AC006328.1 AC012005.2
BNIP3P29 NPM1P28 AGGF1P3 RP11-18B3.3 RP11-1217F2.9 IKZF2 MTND2P40 ZNF849P RP11-484D2.3 BTBD10P2 GMEB1 AC092106.1 HNRNPA1P37 CTAGE11P PPATP1 RP11-365O16.5 HORMAD1 POLR3C RP11-257I8.1 RP11-22B10.3 RP11-382H24.2 RP11-102M11.1 RP11-365D23.4 CTD-2083E4.5 NOTCH2NLA
HNRNPCP8 RPL12P14 RAB41 CBX3P5 AC079248.1 MPHOSPH8 KRABD2 HNRNPA1P36 RP11-252O18.3 RPL31P58 GPX1P2 HNRNPKP3 TLK1P1 ZNF98 N4BP2 RP3-405J10.5 RP11-193I22.2 RPL31P7 RP11-531F16.3 RP11-302F12.2 RP11-359H18.2 RP11-474L11.5 NTSR2 AC126544.4 IKZF3
AC105402.2 AC009963.6 RP11-478B9.3 SCG3 RPL21P129 RP6-24A23.6 IL33R TRAPPC3L SCAI RP11-1074O12.1 SETP20 ERMN CNOT6LP1 SEL1L2 CDCA3 RPL5P17 LSMEM1 TAS2R19 EIF4EBP2 UBTFL9 PLEKHA4 DUTP2 HNRNPA1P13 SFT2D2 RP11-536C10.3
RP11-744D14.1 RPL12P4 AP000866.1 KRTAP4-1 AC007326.9 PARP15 SETP5 DCAF13P3 TAS2R63P GSX2 SETP21 VSX2 IMMP1LP1 PPP4R3B KDM6A HNRNPDP1 SEPTIN14P12 ZNF44 RPS10P3 MTND4LP5 ICE2 MTND4P13 CDK20 RP11-616M17.1 PFN1P2
SLC9A7 ZNF682 CYP3A7-CYP3A51P USP9YP21 RPS3AP46 B3GAT2 SETP3 NF1P12 CTAGE16P AC004019.10 RP11-1217F2.22 UBN2 TRIM69 RO60 ZBED6 CUL4AP1 LGI2 UBE2V1P2 RPL17P20 ADNP HNRNPA1P12 COA1 SRD5A1 RPL17P26 OPRD1
EPC1 RPL21P127 HNRNPA1P43 ZNF85 IFI44L ARF1P2 HMGB3P15 ZNF33A PDCL3P4 RP11-729L2.2 CTC-463N11.1 USP46 ZNF92 RP11-927P21.5 RP11-9D8.1 RPS3AP39 RPS13P2 PSMD10P1 HSPA8P11 POU5F2 RP11-557F20.2 CALM2P4 DDX3Y CLCN5 RHOXF2B
ZNF518A RP4-714D9.4 DENND11 HSPA8P18 CTD-2542C24.14 SLC25A52 NKAPP1 GPR171 CACHD1 RP11-56B16.2 SLC16A6P1 CEP44 RP11-58A17.2 MCCC1 ZNF391 ZNF704 KMT2C DORIP1 KLHDC10 LHFPL5 STON1 ANKRD12 ATF7IP KIF5B ZBTB37
ZNF285 AC008565.1 RP11-673D15.8 SERTAD4BP SOD2 RPRD2 FBXL2 KDM7A PHIP RP11-561N12.2 RP11-47I22.4 OR7E33P CASP8AP2 PPP1R9A IGF1 RASSF9 RP11-673D15.9 RAB11FIP2 PDGFD TAS2R15P NDE1 C9orf152 RAB39A FSD2 FEM1B
EPM2AIP1 RMI1 ANGEL2 HOXD10 KIAA1217 FAM241A HAUS6P1 TSNAX-DISC1 EIF2S2P2 CAPN7 INO80D ERLEC1P1 ZNF254 ZNF181 NPM1P48 MTND6P4 SPP2 RPS15AP10 ZNF429 THAP12P3 FNBP1L ADAP1 OCLM PBRM1 RP11-446E9.1
RP11-488L18.4 BICRAL RPL7P14 U91328.2 PLXDC2 SETSIP TBC1D8B ZNF678 RPS4XP1 ATP2B4 HSPA14 SETP14 PEAK1 SHISA9 PIK3CG KLHL24 CCDC13 IGSF5 ZNF529 RP11-206F17.2 HSP90B3P E2F6P4 RAB22A CSNK2A3 IFNAR1
